# positive regulation of wound healing

Organism: Macaca mulatta
Source: Gene Ontology annotations
Aspect: biological process
Evidence codes: IEA electronic annotation

Any process that increases the rate, frequency, or extent of the series of events that restore integrity to a damaged tissue, following an injury.

Genes annotated directly: involved in, IEA (21):
ACTG1 ADRA2A ANXA1 ARFGEF1 CCN4 CLDN1 CLDN3 CLDN4 CLEC7A DMTN DSC2 DUOX1 DUOX2 HBEGF HRAS ITGB1 KANK1 MYLK OPN5 PRKCE TMEM97

Further genes annotated to more specific terms (23):
- ANO6 (anoctamin 6)
- APOH (apolipoprotein H)
- CD36 (CD36 molecule)
- EMILIN2 (elastin microfibril interfacer 2)
- ENPP4 (ectonucleotide pyrophosphatase/phosphodiesterase 4)
- F12 (coagulation factor XII)
- F2 (coagulation factor II, thrombin)
- F2R (coagulation factor II thrombin receptor)
- F3 (coagulation factor III, tissue factor)
- FERMT1 (FERM domain containing kindlin 1)
- FERMT2 (FERM domain containing kindlin 2)
- FOXC2 (forkhead box C2)
- HPSE (heparanase)
- HRG (histidine rich glycoprotein)
- MTOR (mechanistic target of rapamycin kinase)
- NFE2L2 (NFE2 like bZIP transcription factor 2)
- RREB1 (ras responsive element binding protein 1)
- SERPINE1 (serpin family E member 1)
- SERPINF2 (serpin family F member 2)
- SMOC2 (SPARC related modular calcium binding 2)
- ST3GAL4 (ST3 beta-galactoside alpha-2,3-sialyltransferase 4)
- THBS1 (thrombospondin 1)
- XBP1 (X-box binding protein 1)

Identifier: GO:0090303
Parent terms: is a regulation of wound healing; is a positive regulation of response to wounding
Regulates: positively regulates wound healing
Child terms with annotated genes: positive regulation of blood coagulation (16); positive regulation of vascular wound healing (3); positive regulation of wound healing, spreading of epidermal cells (4)
